Tonsil-L2-Early GC-commited MYC+
Homo sapiens, Enrichr library Azimuth 2023

Set type: marker genes of a cell type
Resource: https://azimuth.hubmapconsortium.org/

Genes (9):
- CD74 (CD74 molecule)
- CD83 (CD83 molecule)
- EGR1 (early growth response 1)
- HLA-DQA1 (major histocompatibility complex, class II, DQ alpha 1)
- HLA-DRA (major histocompatibility complex, class II, DR alpha)
- HLA-DRB1 (major histocompatibility complex, class II, DR beta 1)
- HLA-DRB5 (major histocompatibility complex, class II, DR beta 5)
- PHACTR1 (phosphatase and actin regulator 1)
- RASGEF1B (RasGEF domain family member 1B)
